nuclear matrix anchoring at nuclear membrane
Homo sapiens, Gene Ontology annotations

The process in which the nuclear matrix, the dense fibrillar network lying on the inner side of the nuclear membrane, is directly or indirectly linked to the nuclear membrane.

Identifier: GO:0090292
Synonyms: nucleoskeleton anchoring at nuclear membrane
Parent terms: is a nuclear matrix organization; is a maintenance of protein location in nucleus
Aspect: biological process
Evidence codes: IDA direct assay; IEA electronic annotation

Genes annotated directly (3):
- SUN1 (Sad1 and UNC84 domain containing 1): involved in, IDA PMID:18396275; IEA
- SYNE1 (spectrin repeat containing nuclear envelope protein 1): involved in, IDA PMID:11801724
- SUN2 (Sad1 and UNC84 domain containing 2): involved in, IDA PMID:19933576; IEA
